# MP_DISORGANIZED_CEREBRAL_CORTEX_LAMINATION

Organism: Mus musculus
Source: MSigDB 2026.2.Mm, Mammalian Phenotype Ontology

derangement of the normal pattern layers in the cerebral cortex

Members (21):
Apc2 Arhgap35 Bicd2 Col4a1 Csmd3 Dab1 Fgf13 Foxc1 Fubp1 Hsd17b2 Hspa5 Jam3 Kif14 Lmnb1 Lmnb2 Marveld1 Reln Suz12 Trp53bp2 Ttl Wdfy3

Exact source: MP:0015022
